Organism: Mus musculus
Source: Gene Ontology annotations
Aspect: molecular function
Evidence codes: IBA biological aspect of ancestor; IEA electronic annotation; IMP mutant phenotype; ISO sequence orthology; ISS sequence or structural similarity

Genes annotated directly (8):
- Brpf1 (bromodomain and PHD finger containing, 1): enables, ISS; ISO
- Fnta (farnesyltransferase, CAAX box, alpha): enables, IEA; ISO
- Naa15 (N(alpha)-acetyltransferase 15, NatA auxiliary subunit): enables, IBA
- Naa16 (N(alpha)-acetyltransferase 16, NatA auxiliary subunit): enables, IBA
- Naa25 (N(alpha)-acetyltransferase 25, NatB auxiliary subunit): enables, IBA
- Nupr1 (nuclear protein transcription regulator 1): enables, IMP PMID:19723804
- Serinc1 (serine incorporator 1): enables, ISS; ISO
- Serinc5 (serine incorporator 5): enables, ISS; ISO

Genes annotated directly: enables, ISO (4):
- Bcas3 (BCAS3 microtubule associated cell migration factor)
- Fntb (farnesyltransferase, CAAX box, beta)
- Pdcd5 (programmed cell death 5)
- Serinc2 (serine incorporator 2)

GO term: acetyltransferase activator activity
Binds to and increases the activity of an acetyltransferase, an enzyme which catalyzes the transfer of an acetyl group to an acceptor molecule.
Identifier: GO:0010698
Synonyms: acetyltransferase stimulator activity
Parent terms: is a enzyme activator activity
